# protein-macromolecule adaptor activity

Organism: Xenopus tropicalis
Source: Gene Ontology annotations
Aspect: molecular function
Evidence codes: IBA biological aspect of ancestor; IEA electronic annotation; ISS sequence or structural similarity

An adaptor activity that brings together two or more macromolecules in contact, permitting those molecules to function in a coordinated way. The adaptor can bring together two proteins, or a protein and another macromolecule such as a lipid or a nucleic acid.

Genes annotated directly (4):
- cox7a2l (cytochrome c oxidase subunit VIIa polypeptide 2 like): enables, IEA; IBA
- ccdc134 (coiled-coil domain containing 134): enables, ISS; IBA
- ints6l (integrator complex subunit 6 like): enables, IEA; IBA
- ints6 (integrator complex subunit 6): enables, IEA; IBA

Genes annotated directly: enables, IEA (6):
crk fignl1 fscn1 fscn2 mapkap1 traf2

Genes annotated directly: enables, ISS (5):
- bbs4 (Bardet-Biedl syndrome 4)
- faf2 (Fas associated factor family member 2)
- sike1 (suppressor of IKBKE 1)
- smdt1 (single-pass membrane protein with aspartate-rich tail 1)
- steep1 (STING1 ER exit protein 1)

Genes annotated directly: enables, IBA (88):
msl1, sh2d2a, pex5, orc4, fgb, ice1, wipi2, sh3kbp1, golga5, strn3, epc1, cnksr1, ndc1, ehd4, grb7, arpc5, lcp2, cox7a1, epc2, timm44, wdr45b, eloc, tcap, sh3bgrl2, wdr45,
eps15, pex3, ostc, rad52, reps1, erg28, tmem81, ehd3, arpc5l, sh3d21, sh3d19, sh3gl1, pdzd11, eps15l1, ilk, fga, ehd1, aph1a, vps18, sh3glb2, tmed8, spryd3, lin7a, sh3gl3, sh2d4a,
sh2d6, pex5l, strn, sorbs3, fgl1a, cnksr4, fgl1b, cnksr3, cox7a2, raph1, sh2d4b, strip1, xk, lin7b, sh3glb1, apbb1ip, strip2, hsh2d, blnk, dtl, cnksr2, XB5730115, ehd2, becn1, vps11,
sorbs2, fgg, rptor, sh3gl2, reps2, cd2ap, grb14, trdn, srrt, sh3bgr, nufip1, wipi1, leprotl1

Further genes annotated to more specific terms (290):
abi1, abi2, abi3, acbd3, akap13, akap6, alg14, alkbh5, alyref, ambra1, anapc7, ankfy1, ankrd13a, ankrd13b, ankrd29, ap1g1, ap1g2, ap1m1, ap1m2, ap1s1, ap1s2, ap1s3, ap2a1, ap2a2, ap2m1,
ap2s1, ap3m2, ap4e1, ap4m1, appbp2, arrdc1, arrdc4, asb1, asb12.2, atg14, atg16l1, atg2a, atg2b, baiap2, bet1, bet1l, bicd1, bicd2, bicd2l, bnip1, bnip3, brd1, brd2, brd3, brd4,
brd7, brd9, brdt, brpf1, brpf3, btrc, c1qbp, card11, card14, card9, cdc16, cdc23, cdc27, cdca2, cdk5rap3, cdyl, cog3, crkl, csde1, dab2, dcaf12, dcaf13, det1, dnajc2, dok1,
dok4, dok5, dok6, elavl2, elavl3, elavl4, enc1, enc1.2, fbxl15, fbxl16, fbxl20, fbxo31, fbxo38, fbxo42, fbxo45, fem1b, fem1c, fmr1, frs2, frs3, g3bp2, gab1, gab2, gab3, gan,
get1, gnb1, gnb3, gnb4, gnb5, gosr1, gosr2, gpr161, grb10, hax1, hip1, hip1r, insc, ipp, irs1, irs2, irs4, jade1, jade2, jade3, kbtbd12, kbtbd2, kbtbd3, kbtbd7, kbtbd8,
keap1, klhl10, klhl11, klhl13, klhl15, klhl18, klhl2, klhl21, klhl23, klhl24, klhl25, klhl26, klhl28, klhl29, klhl30, klhl32, klhl35, klhl36, klhl38, klhl4, klhl40, klhl41, klhl5, klhl6, klhl7,
klhl8, lamtor1, LOC100485322, LOC100489862, LOC100490513, LOC100491227, LOC100492437, LOC100493724, LOC100496285, LOC100496743, LOC100497319, LOC100497775, LOC100498409, LOC101730243, LOC101730410, LOC101733659, LOC105945150, LOC549936, loxl2, lrrc58, lrwd1, magi2, mapk8ip1, mapk8ip2, mapk8ip3,
mavs, mbtd1, mdc1, mki67, mllt10, mllt6, morc3, mphosph8, msl3, napa, napb, napg, nck1, nck2, ndc80, nherf1, nherf2, nherf4, pdzk1, phf14, phf19, poc1b, ppp2r2d, pwp1, qtrt2,
rad17, rapsn, sarm1, saysd1, sec16b, sec22b, sema4g, sh2b1, sh2b2, sh2b3, sh3bgrl, sh3rf1, shank1, shank2, shank3, skp2, snap23, snap25, snap29, socs6, socs7, sorbs1, spag9, spata2, spsb1,
spsb3, spsb4, stap1, stap2, ston1, stx11, stx12, stx16, stx18, stx1a, stx1b, stx2, stx3, stx4, stx5, stx6, stx7, sun1, sun2, suv39h2, syngr2, tnks2, topbp1, tp53bp1, tradd,
traf1, traf3, traf4, traf5, traf6, tsnare1, use1, uvssa, vamp1, vamp2, vamp3, vamp7, vamp8, vapa, vapb, vps29, vps35, vps41, vps8, vti1a, vti1b, wdr5, wdr59, XB5726464, XB5868338,
XB5896658, ykt6, ythdc1, ythdc2, ythdf1, ythdf2, ythdf3, zfp36, zfp36l1, zfp36l2, zfp36l2l, zfp36l2l.2, zmynd11, zmynd8, znf385b

Identifier: GO:0030674
Synonyms: protein binding, bridging
Parent terms: is a molecular adaptor activity
Child terms with annotated genes: soluble NSF attachment protein activity (3); SNAP receptor activity (34); cytoskeletal adaptor activity (9); signaling adaptor activity (65); protein-membrane adaptor activity (23); ubiquitin-like protein reader activity (4); cargo adaptor activity (21); chromatin-protein adaptor activity (39); kinetochore adaptor activity (1); protein-RNA adaptor activity (19); molecular condensate scaffold activity (5); enzyme-substrate adaptor activity (73); autophagy cargo adaptor activity (1)
